SNAPC3
Homo sapiens, miEAA, NPInter mature

microRNAs (46):
- hsa-miR-634
- hsa-miR-302c-3p
- hsa-miR-605-5p
- hsa-miR-10b-3p
- hsa-miR-2113
- hsa-miR-578
- hsa-miR-338-3p
- hsa-miR-124-3p
- hsa-miR-103b
- hsa-miR-30a-3p
- hsa-miR-148b-3p
- hsa-miR-218-1-3p
- hsa-miR-520f-3p
- hsa-miR-3143
- hsa-miR-433-3p
- hsa-miR-587
- hsa-miR-205-3p
- hsa-miR-150-3p
- hsa-miR-636
- hsa-miR-4298
- hsa-miR-511-5p
- hsa-miR-1827
- hsa-miR-30d-3p
- hsa-miR-4310
- hsa-miR-3149
- hsa-miR-340-3p
- hsa-miR-643
- hsa-miR-10a-3p
- hsa-miR-514b-3p
- hsa-miR-16-1-3p
- hsa-miR-767-3p
- hsa-miR-584-5p
- hsa-miR-28-3p
- hsa-miR-3122
- hsa-miR-3128
- hsa-miR-1226-3p
- hsa-miR-323a-3p
- hsa-miR-449c-3p
- hsa-miR-675-3p
- hsa-miR-96-3p
- hsa-miR-7-2-3p
- hsa-miR-1302
- hsa-miR-4256
- hsa-miR-30e-3p
- hsa-miR-21-3p
- hsa-miR-505-3p
